# 9+2 motile cilium

Organism: Mus musculus
Source: Gene Ontology annotations
Aspect: cellular component
Further genes annotated only to more specific terms: 393
Evidence codes: EXP inferred from experiment; IBA biological aspect of ancestor; IC inferred by curator; IDA direct assay; IEA electronic annotation; ISO sequence orthology; ISS sequence or structural similarity; NAS non-traceable author statement

A motile cilium where the axoneme has a ring of nine outer microtubule doublets plus two central microtubules (and is therefore called a 9+2 axoneme).

Genes annotated directly (35):
- Crocc (ciliary rootlet coiled-coil, rootletin): located in, IDA PMID:29891944
- Dnah14 (dynein, axonemal, heavy chain 14): is active in, IBA | located in, IEA
- Akap9 (A kinase anchor protein 9): located in, IDA PMID:29891944
- Dnali1 (dynein, axonemal, light intermediate polypeptide 1): located in, EXP (part of ependymal cell; part of brain) PMID:29317443; IEA
- Cfap206 (cilia and flagella associated protein 206): located in, NAS PMID:36417862
- Cyb5d1 (cytochrome b5 domain containing 1): located in, NAS PMID:36417862
- Dnajb13 (DnaJ heat shock protein family (Hsp40) member B13): located in, IC PMID:36417862; NAS PMID:36417862
- Rsph4a (radial spoke head 4 homolog A (Chlamydomonas)): located in, IDA PMID:32203505; IDA PMID:34871179; NAS PMID:36417862
- Cfap43 (cilia and flagella associated protein 43): located in, IDA PMID:31884020; IDA (part of epithelial cell of lung) PMID:31884020; IDA (part of tracheal epithelial cell) PMID:31884020
- Rsph14 (radial spoke head homolog 14 (Chlamydomonas)): located in, IC PMID:36417862; NAS PMID:36417862
- Spef1 (sperm flagellar 1): located in, IDA PMID:30535028
- Cfap221 (cilia and flagella associated protein 221): is active in, IBA | located in, IDA (part of ependymal cell; part of brain) PMID:18039845; IDA (part of respiratory tract epithelial cell; part of trachea epithelium) PMID:18039845
- Rsph3a (radial spoke 3A homolog (Chlamydomonas)): located in, NAS PMID:36417862; ISS
- Rsph9 (radial spoke head 9 homolog (Chlamydomonas)): located in, IDA (part of tracheal epithelial cell; part of trachea epithelium) PMID:34792097; IDA PMID:34871179; NAS PMID:36417862; IEA
- Cetn2 (centrin 2): located in, IDA PMID:29891944
- Ccdc39 (coiled-coil domain containing 39): located in, EXP (part of ependymal cell; part of brain) PMID:29317443; EXP (part of multiciliated epithelial cell; part of choroid plexus) PMID:29317443
- Rsph6a (radial spoke head 6 homolog A (Chlamydomonas)): located in, NAS PMID:36417862
- Dnah5 (dynein, axonemal, heavy chain 5): is active in, IBA | located in, IDA (part of ependymal cell; part of lateral ventricle) PMID:23525783; IDA (part of multiciliated epithelial cell; part of trachea epithelium) PMID:23525783; IDA PMID:33347437; IEA
- Enkur (enkurin, TRPC channel interacting protein): located in, IDA (part of multiciliated columnar cell of tracheobronchial tree) PMID:29257953; IEA
- Rsph1 (radial spoke head 1 homolog (Chlamydomonas)): located in, IDA PMID:32203505; IDA PMID:36417862; NAS PMID:36417862
- Iqub (IQ motif and ubiquitin domain containing): located in, IDA PMID:36417862; NAS PMID:36417862
- Rsph3b (radial spoke 3B homolog (Chlamydomonas)): located in, IDA PMID:34871179; NAS PMID:36417862
- Dnah9 (dynein, axonemal, heavy chain 9): is active in, IBA | located in, IDA (part of ependymal cell; part of trachea epithelium) PMID:23525783; IDA (part of multiciliated epithelial cell; part of trachea epithelium) PMID:23525783; IDA PMID:33347437; IEA
- Nme5 (NME/NM23 family member 5): located in, IDA PMID:32203505; IDA (part of tracheal epithelial cell; part of trachea epithelium) PMID:34792097; IC PMID:36417862; NAS PMID:36417862
- Drc4 (dynein regulatory complex subunit 4): located in, IDA (part of trachea epithelium) PMID:27472056; EXP (part of ependymal cell; part of brain) PMID:29317443; EXP (part of choroid plexus epithelial cell; part of choroid plexus) PMID:29317443
- Cfap53 (cilia and flagella associated protein 53): located in, IDA PMID:33347437; IDA (part of ependymal cell; part of brain ventricle) PMID:33347437; IDA (part of multiciliated epithelial cell; part of trachea epithelium) PMID:33347437
- Clxn (calaxin): located in, ISO
- Odad4 (outer dynein arm complex subunit 4): located in, IDA (part of tracheal epithelial cell; part of trachea) PMID:27486780; IDA (part of multiciliated epithelial cell; part of oviduct) PMID:27486780; IDA PMID:33347437; IDA (part of multiciliated epithelial cell; part of trachea epithelium) PMID:33347437; 1 more
- Ropn1l (ropporin 1-like): located in, IC PMID:36417862; NAS PMID:36417862
- Dnai2 (dynein axonemal intermediate chain 2): located in, IDA (part of ependymal cell; part of lateral ventricle) PMID:23525783; IDA (part of multiciliated epithelial cell; part of trachea epithelium) PMID:23525783; IEA
- Dnah11 (dynein, axonemal, heavy chain 11): is active in, IBA | located in, IDA PMID:26909801; IDA (part of respiratory tract epithelial cell) PMID:26909801; IDA PMID:33347437; IEA
- Dnai1 (dynein axonemal intermediate chain 1): located in, IDA (part of ependymal cell; part of lateral ventricle) PMID:23525783; IDA (part of multiciliated epithelial cell; part of trachea epithelium) PMID:23525783; IEA
- Rsph10b (radial spoke head 10 homolog B (Chlamydomonas)): located in, IDA PMID:34871179
- Dydc1 (DPY30 domain containing 1): located in, IC PMID:36417862; NAS PMID:36417862
- Dynll2 (dynein light chain LC8-type 2): located in, NAS PMID:36417862

Genes annotated directly: located in, IEA (4):
Ak8, Cfap45, Cfap52, Dnah8

Genes annotated directly: is active in, IBA (10):
Dnah10 Dnah12 Dnah17 Dnah2 Dnah3 Dnah6 Dnah7a Dnah7b Dnah7c Dync2h1

Complexes and other annotated entities (2):
- Radial spoke complex, ciliiar variant: located in, NAS PMID:36417862
- Radial spoke complex, flagellar variant: located in, NAS PMID:36417862

Identifier: GO:0097729
Synonyms: motile 9+2 cilium
Parent terms: is a motile cilium
Child terms with annotated genes: sperm flagellum (432)
